Gene set: TG(14:0/20:2n6/15:0)
Species: Homo sapiens
Database: Harmonizome dataset HMDB Metabolites of Enzymes
Link: http://www.hmdb.ca/metabolites/HMDB42572
Set type: metabolite
Association: protein-metabolite associations by manual literature curation
Measurement: association by literature curation

Genes (34):
APOA1, APOA4, APOA5, APOB, APOC3, APOE, CD36, CEL, CES1, CETP, CPT1A, CPT1B, CPT2, DGAT1, DGAT2, LIPA, LIPC, LIPE, LIPF, LIPG, LPL, MGLL, MOGAT1, MOGAT2, MOGAT3,
MTTP, P4HB, PLB1, PNLIP, PNLIPRP1, PNLIPRP2, PNPLA3, PNPLA4, SLC27A1
